# lipase activity

Organism: Saccharomyces cerevisiae S288C
Source: Gene Ontology annotations
Aspect: molecular function
Evidence codes: IDA direct assay; IEA electronic annotation

Catalysis of the hydrolysis of a lipid.

Genes annotated directly (2):
- TIP1 (putative lipase): enables, IDA PMID:9818717
- YPR147C (bifunctional triacylglycerol lipase/ester hydrolase): enables, IEA

Further genes annotated to more specific terms (38):
- PLB2 (lysophospholipase)
- YDL057W (uncharacterized protein)
- MGL2 (putative carboxylic ester hydrolase)
- DDL1 (putative carboxylic ester hydrolase)
- FMP30 (N-acetylphosphatidylethanolamine-hydrolyzing phospholipase D)
- YDR444W (putative hydrolase)
- EEB1 (medium-chain fatty acid ethyl ester synthase/esterase)
- ATG15 (triglyceride lipase ATG15)
- YDL109C (putative lipase)
- TGL4 (triacylglycerol lipase)
- LDH1 (triacylglycerol lipase)
- NTE1 (lysophospholipase)
- YEH2 (sterol esterase)
- LPX1 (triglyceride lipase)
- TGL5 (triacylglycerol lipase)
- SPO1 (putative carboxylic ester hydrolase)
- CLD1 (carboxylic ester hydrolase)
- ROG1 (putative lipase ROG1)
- ECM18 (alpha/beta hydrolase family protein)
- LIH1 (putative lipase)
- AYR1 (acylglycerone-phosphate reductase)
- FSH1 (putative serine hydrolase)
- YJL132W (uncharacterized protein)
- PGC1 (phosphatidylglycerol phospholipase)
- TGL2 (triglyceride lipase)
- LPL1 (putative hydrolase)
- YEH1 (sterol esterase)
- YJU3 (acylglycerol lipase)
- PLC1 (phosphatidylinositol phospholipase C)
- IMO32 (Imo32p)
- PLB3 (lysophospholipase)
- EHT1 (medium-chain fatty acid ethyl ester synthase/esterase)
- ICT1 (lysophosphatidic acid acyltransferase ICT1)
- ISC1 (inositol phosphosphingolipid phospholipase)
- SPO14 (phospholipase D)
- PLB1 (lysophospholipase)
- TGL1 (sterol esterase)
- TGL3 (bifunctional triglyceride lipase/lysophosphatidylethanolamine acyltransferase)

Identifier: GO:0016298
Parent terms: is a hydrolase activity, acting on ester bonds
Child terms with annotated genes: sterol ester esterase activity (4); triacylglycerol lipase activity (12); monoacylglycerol lipase activity (9); diacylglycerol lipase activity (2); phospholipase activity (19)
